# BICUCULLINE

Organism: Homo sapiens
Source: Harmonizome dataset DGIdb Drug Targets 2026
Set type: drug
Association: protein-drug associations by data aggregation and curation
Measurement: association by data aggregation

Bicuculline is a light-sensitive competitive antagonist of GABAA receptors. It was originally identified in 1932 in plant alkaloid extracts and has been isolated from Dicentra cucullaria, Adlumia fungosa, Fumariaceae, and several Corydalis species. (Chemical Entities of Biological Interest Ontology, CHEBI_3092)

Genes (7):
KCNN1, GABRA1, GABRA4, GABRA6, GABRA3, GABRA5, GABRA2

Link: https://dgidb.org/results?searchType=drug&searchTerms=BICUCULLINE
